Organism: Xenopus laevis
Source: Gene Ontology annotations
Aspect: biological process
Evidence codes: IEA electronic annotation

Genes annotated directly: acts upstream of or within, IEA (12):
- tyk2.L (tyrosine kinase 2 L homeolog)
- stat1.S (signal transducer and activator of transcription 1 S homeolog)
- stat4.L (signal transducer and activator of transcription 4 L homeolog)
- jak2.L (Janus kinase 2 (a protein tyrosine kinase) L homeolog)
- ifnl2.L (type III intron-containing interferon 2 L homeolog)
- ifnl5.L (type III intron-containing interferon 5 L homeolog)
- jak1.L (Janus kinase 1 (a protein tyrosine kinase) L homeolog)
- ifnl9.L (type III intron-containing interferon 9 L homeolog)
- ifnl1.S (type III intron-containing interferon 1 S homeolog)
- stat1.L (signal transducer and activator of transcription 1 L homeolog)
- jak1.S (Janus kinase 1 (a protein tyrosine kinase) S homeolog)
- ifnl4.L (type III intron-containing interferon 4 L homeolog)

GO term: cell surface receptor signaling pathway via JAK-STAT
A cell surface receptor signaling pathway in which ligand binding causes the receptor to dimerize, bringing the receptor-associated JAKs into close proximity. The JAKs then phosphorylate and activate each other on tyrosine residues.This leads to the activation of associated STAT protein, causing the STATs to dissociate from the receptor, translocate to the nucleus. The pathway ends with regulation of target gene expression by STAT proteins.
Identifier: GO:0007259
Synonyms: JAK-STAT signal transduction; receptor signaling pathway via JAK-STAT
Parent terms: is a cell surface receptor signaling pathway via STAT
